Organism: Caenorhabditis elegans
Source: WormEnrichr library GO Biological Process GeneRIF Predicted zscore
Set type: genes predicted for the term from their co-expression with genes already linked to it

Genes (200):
aagr-4, abu-12, acn-1, acs-20, acy-3, agmo-1, alh-3, alp-1, apa-2, B0198.3, bli-3, blmp-1, bus-5, bus-8, C01B10.11, C05C8.7, C09F9.2, C14B9.2, C14H10.3, C34C12.6, C34C6.3, C34F6.1, C34F6.10, cdh-1, cdh-10,
cdh-12, cdh-5, chtb-1, clc-8, clec-180, cor-1, cpna-1, ctsa-2, cyp-42A1, dapk-1, dbd-8, deb-1, dec-7, dep-1, dnbp-1, dpy-1, dpy-18, dpy-2, dre-1, dys-1, eat-17, eat-20, eef-1A.2, egl-15, egl-19,
emb-9, eps-8, exc-7, F01D5.6, F01G10.10, F07A11.4, F09B12.3, F10G8.8, F13D11.4, F13D2.1, F14B8.5, F21C10.7, F23H12.5, F30H5.3, F35H10.10, F41G3.3, F43B10.1, F44E2.4, F46G11.2, F49E10.2, F54D1.6, F55H12.3, F56D3.1, fasn-1, fdgt-1,
fkb-3, fln-2, frm-5.1, gbf-1, gei-1, gldi-9, glf-1, gly-6, gon-1, grd-1, grh-1, grl-7, gtnt-16, H03E18.1, H11E01.3, H42K12.3, hlb-1, hum-4, hum-6, ifb-1, igcm-1, itx-1, K02G10.5, K03B8.6, K08E7.5,
K10D3.4, kcc-1, ketn-1, kin-2, let-2, let-4, let-653, let-805, lgc-22, lgx-1, lin-42, lipl-6, lrp-1, mam-1, maph-1.1, mboa-1, mca-3, mct-4, mig-6, mlt-10, mlt-11, mlt-8, mlt-9, mltn-13, mltn-3,
mrp-1, mua-3, mup-4, myrf-1, nas-15, nep-17, nep-2, nhr-41, nhx-9, noah-1, noah-2, nra-4, oac-46, pan-1, par-1, pat-12, pat-2, phy-2, prmn-1, ptc-3, ptr-1, ptr-11, ptr-14, ptr-15, ptr-16,
ptr-18, ptr-19, ptr-4, qua-1, R02F11.1, rml-4, shn-1, smp-2, soc-2, subs-4, sups-1, syg-1, sym-1, T03D8.6, T04B8.5, T10H10.2, T19B10.2, T19B10.5, T22F7.3, T23F2.2, T26C5.2, T27A10.6, tag-297, tln-1, tmem-24,
tsp-14, tub-2, unc-44, unc-52, unc-53, unc-68, unc-70, unc-82, unc-83, vab-10, vab-19, vha-11, wdr-62, Y34B4A.10, Y43F4A.1, Y54F10AM.8, Y65B4BL.1, Y71G12B.25, Y73E7A.8, ZC123.1, ZC190.4, ZC84.1, ZK154.1, ZK287.4, zoo-1

Gene set: ncRNA metabolic process (GO:0034660)
